Disease: clonorchiasis
Species: Mus musculus
Database: Rat Genome Database disease ontology annotations
Description: A parasitic helminthiasis infectious disease that involves parasitic infection of the bile ducts of the liver by Clonorchis sinensis. The symptoms include abdominal pain, nausea, diarrhea, and eosinophilia. In long-standing infections, cholangitis, cholelithiasis, pancreatitis, and cholangiocarcinoma can develop.
Identifier: DOID:13767
Synonyms: oriental liver fluke disease
Parent terms: is a liver disease; is a parasitic helminthiasis infectious disease
Evidence codes: IEP expression pattern; IMP mutant phenotype; ISO sequence orthology

Genes annotated directly (4):
- Fas (Fas cell surface death receptor): ISO PMID:18427836
- Fasl (Fas ligand): ISO PMID:18427836
- Il33 (interleukin 33): IEP PMID:26944417; ISO PMID:26944417
- Tlr2 (toll-like receptor 2): IMP PMID:28784165
